synaptic vesicle exocytosis (GO:0016079)
Mus musculus, miEAA, GO Annotations indirect mature

microRNAs (60):
- mmu-miR-3102-3p
- mmu-miR-19b-3p
- mmu-miR-758-3p
- mmu-miR-466d-5p
- mmu-miR-149-5p
- mmu-miR-677-5p
- mmu-miR-463-3p
- mmu-miR-466l-5p
- mmu-miR-296-3p
- mmu-miR-5116
- mmu-miR-1195
- mmu-miR-329-3p
- mmu-miR-466i-5p
- mmu-miR-1903
- mmu-miR-24-3p
- mmu-miR-34b-5p
- mmu-miR-216b-5p
- mmu-miR-21a-3p
- mmu-miR-207
- mmu-miR-7a-2-3p
- mmu-miR-345-3p
- mmu-miR-2183
- mmu-miR-703
- mmu-miR-878-3p
- mmu-miR-425-5p
- mmu-miR-181a-5p
- mmu-miR-3089-5p
- mmu-miR-5135
- mmu-miR-124-3p
- mmu-miR-1983
- mmu-miR-324-3p
- mmu-miR-466i-3p
- mmu-miR-19a-3p
- mmu-miR-466k
- mmu-miR-320-3p
- mmu-miR-362-3p
- mmu-miR-1896
- mmu-miR-7a-1-3p
- mmu-miR-17-5p
- mmu-miR-224-5p
- mmu-miR-34c-5p
- mmu-let-7b-5p
- mmu-miR-1958
- mmu-miR-344f-5p
- mmu-miR-223-3p
- mmu-miR-1199-5p
- mmu-miR-34a-5p
- mmu-miR-7b-5p
- mmu-miR-9-5p
- mmu-miR-466n-5p
- mmu-miR-15a-5p
- mmu-miR-297a-5p
- mmu-miR-667-3p
- mmu-miR-412-3p
- mmu-miR-297b-5p
- mmu-miR-301b-3p
- mmu-miR-26a-5p
- mmu-miR-297c-5p
- mmu-miR-362-5p
- mmu-miR-136-5p
